Kinome_1272
Homo sapiens, DSigDB

Evidence: kinase inhibitor profiling, Roche panel

Targets (1):
- LRRK2 (leucine rich repeat kinase 2): Ki 0.794328 nM
